# cell differentiation involved in embryonic placenta development

Organism: Homo sapiens
Source: miEAA, miRPathDB GO Biological process mature

microRNAs (6):
hsa-miR-133b, hsa-miR-138-5p, hsa-miR-125a-5p, hsa-miR-125b-5p, hsa-miR-223-3p, hsa-miR-203a-3p
